Organism: Homo sapiens
Source: CellMarker 2.0
Tissue: Liver
Condition: Cholangiocarcinoma

Marker genes (1):
- EPCAM (epithelial cell adhesion molecule): experiment (PMID 35219893)

Cell type: Epithelial cell, Liver, Cholangiocarcinoma
Cell Ontology: CL:0000066
Papers: Single-cell Transcriptomic Architecture Unraveling the Complexity of Tumor Heterogeneity in Distal Cholangiocarcinoma. Cellular and molecular gastroenterology and hepatology 2022 (PMID 35219893)
